Organism: Homo sapiens
Source: ChEA3 tissue library, endocrine glands
Content: genes co-expressed with the factor in samples of this tissue

Co-expressed genes (300):
TLE2, ZNF865, DDAH2, NINJ1, RAB11B, TLE5, ATN1, SH3GLB2, PIP5K1C, FBRS, SLC25A23, RING1, DNAJB2, ZNF219, ZBTB4, CSNK1D, CHMP1A, ZMIZ2, SORBS3, SDF4, PCGF2, PYGO2, DVL3, PIGQ, RAB11FIP3,
PRR14, RAB25, CAMSAP3, CUEDC1, TNFSF12, HNRNPUL2, PPARD, ZNF768, AGAP3, FBXW4, SIGIRR, CDIPT, PRKCSH, HNRNPA0, GNL1, PBX2, FHIP2B, ABTB1, MLF2, ZER1, CBX7, GBA2, MXD4, HDAC7, SSH3,
DYNC2I2, FBXO44, PICK1, FLOT1, PRR12, SH2B1, GGT7, XXCOS-LUCA11.5, TMEM259, LRCH4, ZNF837, CNKSR1, DCST2, SOX18, SCRN2, AP1M2, GTPBP6, KRTCAP3, CA11, PTMS, F8A1, GSDMD, PHF1, SART1, MED29,
AKT1, PRSS8, WDR6, SPRYD3, ELMO3, EIF3C, INO80E, LSR, HIRIP3, AKAP17A, CAPNS1, GAA, ZNF575, SP2, EMC10, NOXA1, HNRNPH3, ZDHHC8, PRSS16, DNAL4, RUSF1, RETREG2, LDOC1, SLC38A10, TMEM129,
OGFR, ODAD4, GPR27, FKBP8, VARS2, PLVAP, RXRB, CIC, DDR1, RHPN1, UCK1, CDK11B, ZNF580, STAT6, ABHD14B, FBXL16, SSBP4, ZNF784, CEP170B, FOXP4, UBXN6, LHPP, FAM167B, MAPK13, ANTKMT,
ORMDL3, SACK1H, GIT1, ZNF467, TMEM125, DTX3, ZBTB22, EML3, HIP1R, IGSF8, RAB34, EPCAM, TCEAL3, RP4-798A17.5, TNK1, ARAF, MINK1, LLGL2, SUPT5H, GMPR2, MLLT6, SETD1B, RAI1, TAOK2, GPR108,
GNB2, MEF2D, LTBP3, DYNLRB2, NHSL3, ZBTB42, SLC12A4, KDF1, NSMF, MBD6, PPM1M, SPINT2, TEX261, PTPA, CTSZ, PPP1R11, CLDN7, TEF, PPP1R16A, PXN, NUCB1, FASTK, AC006449.1, AC006449.2, CYGB,
CENPB, ENDOG, UBTF, DUS1L, IFT57, VANGL2, AGPAT1, LZTR1, CRYL1, RXRA, ANO7L1, CCHCR1, HDAC10, ABHD12, TAF15, POU2AF3, ADGRL1, FIZ1, LMTK3, NFKBIL1, TNFSF13, PRKD2, GORASP1, SHC2, AC072052.7,
RNF187, TBCD, SLC22A17, INPP5J, PPP1R12C, TRIM26, C1QTNF5, ZNF513, C1orf210, CASKIN2, DGCR2, FBXW5, CCDC106, SNRNP70, ACOX2, PRPF40B, PATZ1, ABHD17A, STXBP2, PKN1, ADAP1, AIP, CHPF, TTC9, ABHD8,
CTBP1, ARVCF, ATP13A1, GABBR1, TMEM127, CSRP1, CDC50B, EPS8L1, GIPC3, HMG20B, ZNF512B, PLEKHB1, CCDC92, PRKRIP1, ABCA3, CLDN4, METRNL, FLOT2, ZC3H7B, RALY, PDE4A, RSAD1, NFIC, ACBD4, ANXA9,
ITPK1, MAP3K11, DHPS, GARIN5A, SGSM2, PRR36, LPAR2, CYTH2, NHERF2, CRB3, THRA, BCL2L2, ANO8, ACTR1B, MOCS2, SPATA20, ZNF428, RNPEPL1, APH1A, TAF1C, HSPB1, TEAD3, ARHGEF16, ASMTL, TRIM8,
ST14, CCNO, RGL2, PTP4A3, SPR, U2AF2, TAF6L, CDC42BPG, ABCA2, B4GALNT3, RPL22, GRIK5, PARP3, SLC33A2, CDK18, IDUA, DCAF5, SIX5, TAF6, INTS1, RP5-1187M17.10, CYB561, MSL1, BDH2, KLK4

Transcription factor: USF2 (upstream transcription factor 2, c-fos interacting)
